GO term: lactaldehyde dehydrogenase (NAD+) activity
Species: Escherichia coli K-12
Database: Gene Ontology annotations
Description: Catalysis of the reaction: (S)-lactaldehyde + NAD+ + H2O = (S)-lactate + NADH + H+.
Identifier: GO:0008911
Parent terms: is a aldehyde dehydrogenase (NAD+) activity
Aspect: molecular function
Evidence codes: EXP inferred from experiment; IDA direct assay; IEA electronic annotation

Genes annotated directly (1):
- aldA (aldehyde dehydrogenase A): enables, EXP PMID:27671251; EXP PMID:3298215; IDA PMID:3308886; IDA PMID:4310089; 2 more
